Organism: Arabidopsis thaliana
Source: Gene Ontology annotations
Aspect: cellular component
Evidence codes: IBA biological aspect of ancestor

Genes annotated directly (3):
- SNRNP-G (Putative small nuclear ribonucleoprotein G): is active in, IBA
- AT3G11500 (Small nuclear ribonucleoprotein family protein): is active in, IBA
- SDE3 (P-loop containing nucleoside triphosphate hydrolases superfamily protein): is active in, IBA

GO term: P granule
A small cytoplasmic, non-membranous RNA/protein complex aggregate in the primordial germ cells of many higher eukaryotes.
Identifier: GO:0043186
Parent terms: is a cytoplasmic ribonucleoprotein granule; part of germ plasm
